Gene list: MP_ABNORMAL_SUSCEPTIBILITY_TO_OSTEOPOROSIS
Species: Mus musculus
Database: MSigDB 2026.2.Mm, Mammalian Phenotype Ontology
Description: a change in the likelihood that an organism will develop a reduction in bone mass or atrophy of skeletal tissue, usually accompanied by gross changes to bone matrix, leading to bone fragility
Exact source: MP:0012070

Members (5):
Fndc5 Hivep3 Lrrk1 Mir185 Sfrp4
